Organism: Mus musculus
Source: ChIP-Atlas target genes
Method: ChIP-seq peaks within 1 kb of the transcription start site, averaged over public experiments; at most 1,000 genes are listed

Genes ranked by mean peak score (750):
Sspn, Asmt, Oasl1, Rps29, Eapp, Gm13290, Gm13289, Gm13288, Gm13285, Tex14, Rdm1, Ccdc85a, Gm2004, Fbf1, Tcaf1, Mnx1, Gm14305, Zfp968, Zfp967, Zfp966, Tmem267, Taf10, Zfp971, Slc25a35, Chct1,
Tars2, Mocs1, H3c10, H2bc13, H2ac13, Ifnz, Zfp433, Gm4724, Gm32687, Gm2026, Gm2007, Gm14434, Gm14430, Gm14308, Gm13287, Gm13275, Gm13279, Gm13278, Gm13272, Zfp955a, Gm14410, Ptpn18, Dusp12, Spag9, Zfp1009,
Gm14288, Zfp954, Tyw3, Tshr, Taf1c, Stx18, Sertm1, Nol9, Mrpl21, Ighmbp2, Gm14322, Cryz, Eral1, H2bc4, H2ac6, Adat1, 2210418O10Rik, Zfp970, H4c6, Wdr55, Them4, Ints14, Idh2, Mtrnr2l7, Ccdc30,
Ruvbl1, Tgfb3, Rps27a, Clhc1, Ovca2, Ddx52, Sco1, Adprm, Glo1, Erlec1, Asb3, Commd1, Zfp961, Zfp932, Slc2a6, Rpgrip1l, Pld2, Pip5kl1, Mef2b, Kcnt2, Fto, Crebzf, B230307C23Rik, Matcap2, Chpf2,
Zfp955b, H3c15, H3c14, H2ac19, H2ac18, Gm13276, Atp6v0a1, Nipsnap1, Ccdc117, A430033K04Rik, Zfp964, Trnp1, Setdb2, Sdhaf1, Rhot2, Rad54l, Pus1, Pla2g15, Papolg, Nsa2, Gm45935, Gfm2, Frmd4b, Fastkd1, Creg2,
Cab39l, Bicd1, B2m, Asb13, Adgrv1, Ccnc, Taco1, Pik3ip1, Nacad, Rasd1, Ntrk2, Gm13277, Gabarap, Zim1, Zfp943, Zfp942, Zfp940, Zfp157, Tmem231, Tmem161a, Rbbp9, Pigg, Mertk, Med24, Ivd,
H3c2, H2bc12, H2ac4, H2ac12, Gtf2h4, Ggnbp1, Gas2, Fcsk, Fancf, Esrrg, Ddx23, Cntrl, Ccdc15, Bak1, Aurkb, Armc9, AW146154, Tle3, H3c3, H2bc3, Mfsd2a, Zfp973, Zfp965, Lhx1, Tmem191,
Mtln, Mgat5, Zfp81, Znhit3, H2ac10, Zfp975, Zfp944, Zfp937, Zfp758, Uchl1, Stam, St7, Slc39a11, Slc25a25, Sgk1, Rusc2, Rabl2, Parm1, Orc5, Lrrtm3, Lipa, Hmox1, Etaa1, Dhx36, Dhx30,
Dguok, Cox10, Ckap5, Bcar1, Atrip, Ano3, Abhd3, Zbtb8b, Letm1, Zfp2, Septin9, Cdk12, Zfp830, Srp68, Cct6b, Zfp128, Dph1, Slc25a19, Nufip2, Meis1, Arhgap44, Zfp354c, Tmem181a, Cct4, Epop,
Dhrs11, Osbpl7, Zfp169, Xrra1, Wdr90, Tra2a, Tomm5, Tmem216, Tmem179b, Thyn1, Syt1, St8sia4, Spcs2, Smpdl3b, Slirp, Shq1, Sfxn4, Sf3a3, Scnn1g, Rpn1, Rnd1, Rasl11a, Psmd12, Ppp2r2b, Plgrkt,
Pcdhgc3, Nrp, Nhsl1, Mrpl28, Mns1, Mlycd, Lrguk, Knstrn, Kcnn2, Jarid2, Hdac11, Gpx1, Gnai3, Gm10033, Fndc3b, Flrt3, Fez1, Atosa, Dusp6, Dpysl3, Dixdc1, Dimt1, Cth, Coro1a, Cops9,
Cntnap5b, Cep164, Cep128, Bmyc, Ank2, Alkbh1, Acbd7, Acad8, AB010352, Wdr81, Slc25a39, Lpin3, Gm6710, Gm14391, Usp43, Stx16, P3h4, Map2k6, Fkbp10, Mrm3, Glod4, Dus1l, Cirbp, Tmem101, Tcte3,
Dynlt2a2, Ermardl1, Dynlt2a3, Gm14295, Dusp18, 4921536K21Rik, Coro7, H2bc24, H2bc23, H2ac24, H2ac23, Armc7, Sema6a, Pitpnc1, Pemt, Castor1, Polr1has, Polr1h, Zkscan8, Zfp324, Zfp14, Vps41, Ushbp1, Ubl7, Ube2j2,
Ttc5, Tst, Tspan3, Tmem126a, Tmbim4, Taf6l, Syn3, Surf6, Supt5, Sh3bp5, Scn2a, Scly, Rubcn, Rrp12, Rps27rt, Rab13, Psmd7, Ppan, Osbpl5, Nipal3, Net1, Mpst, Mon1a, Mob3b, Med23,
Klhl20, Kctd17, Ikbkg, Iftap, Iars1, Hoxd1, Gpr158, Glipr1l3, Fzd1, Fkbpl, Fbxw7, Farsa, Fan1, Fam3a, Fam204a, Dnm1l, Dnajc18, Depdc1a, Zfp781a, Clba1, Brinp2, Bod1l, Babam1, Arl10, Arhgef1,
Alkbh3, Adgra1, Abcc5, AU041133, 2610318N02Rik, 1810055G02Rik, Sapcd2, Nudcd3, Mest, Oas1c, Oas1b, H4c4, Gm5141, Gm14326, BC031181, Adra1b, Traip, Ermardl2, Zfp442, Gm14296, Thg1l, Rad51d, Ccdc57, Nme1, Cyth1,
Ccdc28b, Gm14325, Erdr1x, Etv4, Ebf1, Dnah9, Kcnab3, Irf1, Zfp873, Zfp808, Zfp790, Utp11, Usp18, Ubr2, Tsc2, Sumo1, Slx1b, Slc38a9, Slc38a7, Sipa1, Sec22b, Rxrg, Rpl30, Romo1, Rgcc,
Ranbp6, Psmd4, Prmt6, Plpbp, Pigu, Pigt, Pigc, Pex3, Pdcd6, Nthl1, Nrg2, Nfyc, Nfs1, Nfkbia, Nav2, Mrps16, Mrpl52, Mrpl1, Mkln1, Mavs, Lmcd1, Lin7c, Ldhb, Kcnn3, Kcna1,
Hdhd3, Gsto2, Gpc5, Gm32856, Gm10778, Gemin6, Fam43a, Entrep3, Fam135b, Epb41l3, Dync2h1, Dync1i2, Dffa, Dennd10, Dcun1d5, Cr1l, Cpd, Coq2, Cops6, Cntn1, Cfap43, Cfap20dc, Cdk20, Bola2, Bbs9,
Atad2b, Asrgl1, Asah1, Arl4d, Adat2, A830018L16Rik, 4930558K02Rik, Pierce1, Polg2, Ermard, Sphk2, Ebf2, Pex12, Nme2, Gfpt2, Drg2, H2bc11, H2ac11, H2bc22, H2ac22, Skp1, Zfhx2, Tefm, Gse1, Zfyve1,
Zfp938, Zc3h6, Ybey, Vps45, Ttll7, Ift56, Tsku, Trpm3, Tomm22, Tnpo1, Tmem165, Tm7sf2, Timm50, Tafa5, Taf3, Sv2c, Stoml2, Stom, Srp19, Snrpc, Smim26, Slc25a10, Shroom3, Sec13, Sass6,
Rmi2, Rad18, Rab36, Ppil3, Ppcdc, Pcdh10, Nrxn1, Nif3l1, Ndufb3, Mtr, Mrps25, Mrps21, Mpv17, Mllt11, Mfap3, Med27, Med11, Mdp1, Mcm3ap, Mccc2, Map7, Map3k8, Lmnb2, Lgals8, Lancl1,
Hax1, H4c11, H2-L, H2-D1, Gcat, Fhod3, Fgfr1, Fgf15, Fam219b, Hycc2, Fam114a2, Dnajb4, Dmrt2, Dmap1, Dcp1a, Cryl1, Cnpy2, Clta, Chac2, Cdc42se1, Ccnb2, Blvra, Atp8b2, Armh4, Alkbh6,
Ahctf1, Adamts17, Smim30, 2310011J03Rik, Sptbn1, Id2, Gm13283, Aldh3a2, Ttc1, Pidd1, Csrnp2, Mon1b, Scarb2, 2010315B03Rik, Fn3k, Endov, Sigmar1, Pdk2, Naa38, Cyb5d1, Slc43a2, Spata31e2, Zfp688, Chchd2l2, Wdr54,
Wdpcp, Vps50, Ufm1, Trip4, Trim9, Tll2, Tasp1, Sppl2a, Spata24, Snrnp48, Slc52a2, Slc27a4, Sdad1, Samm50, Rfc4, Rbm4b, Qars1, Pycr1, Psmf1, Prim2, Polr2g, Pigz, Pdia5, Mrps22, Morn4,
Mdh1, Lrrc10b, Kyat1, Il1rap, Ikbkb, Igsf9, Idnk, Hpcal4, Haus1, Gtf2b, Gon4l, Fbxo22, Fbxl6, Ercc5, Dpy19l4, Creb1, Cpeb1, Cnih4, Chuk, Chkb, Cenpu, Ccdc66, Arhgap24, Arhgap23, Arhgap18,
Apc, Ankef1, Aldh1b1, Ahcy, Acin1, 1700003E16Rik, Nedd9, Mrpl11, Dbnl, Exoc7, Cltc, Bod1, Zfp931, Pnpla6, Qtrt1, Junb, Rnf187, Hjurp, A730008H23Rik, Nsg2, Pus10, Zmat2, Zfp60, Zfp563, Zcchc10,
Vkorc1, Uqcrb, Tspyl4, Trpt1, Tbc1d14, Slmap, Slc35b4, Sdccag8, Schip1, Ppp1r3c, Olfml2b, Nudt22, Nceh1, Nars1, Maff, Luc7l, Lrif1, Lancl2, Itpa, Hat1, Ramacl, Fam110a, Efcc1, Dram2, Dnajc24,
Diras2, Cyp2u1, Ctu1, Cntn2, Chek1, Cept1, Cep170, Cdk5rap2, Ccdc77, Bmp8a, Bdh2, BC029722, B4gat1, Apela, Ap3s2, 3300002I08Rik, Sra1, Zfp781b, Ppp4r3b, Nrarp, Gm3055, Kif18b, Tmem11, Zfp354a, Cfap97d1,
Zfp623, Wsb1, Ssr3, Smim11, Ptprg, Pif1, Nasp, Naa60, Msi1, Mc4r, Gramd2a, Eef1ece2, Eef1akmt4, Eef1akmt2, Dnajc9, Dennd6b, Dab1, Csrnp3, Clstn3, Cdkn1a, Alg3, AW209491, Pgs1, Terf1, Fgd4

Factor: Taf9b (TATA-box binding protein associated factor 9B)
